Rac protein signal transduction
Homo sapiens, Harmonizome dataset GO Biological Process Annotations 2023

A series of molecular signals within the cell that are mediated by a member of the Rac family of proteins switching to a GTP-bound active state. (Gene Ontology, GO_0016601)

Link: http://amigo.geneontology.org/amigo/term/GO_0016601
Set type: biological process
Association: gene-biological process associations from curated gene annotations
Measurement: association by literature curation

Genes (18):
- ABI2 (abl interactor 2)
- ELMO1 (engulfment and cell motility 1)
- NCKAP1 (NCK associated protein 1)
- HACE1 (HECT domain and ankyrin repeat containing E3 ubiquitin protein ligase 1)
- HACD3 (3-hydroxyacyl-CoA dehydratase 3)
- DBNL (drebrin like)
- FARP2 (FERM, ARH/RhoGEF and pleckstrin domain protein 2)
- WASF1 (WASP family member 1)
- TIAM1 (TIAM Rac1 associated GEF 1)
- RHOG (ras homolog family member G)
- EPS8 (EGFR pathway substrate 8, signaling adaptor)
- GARRE1 (granule associated Rac and RHOG effector 1)
- RAC3 (Rac family small GTPase 3)
- AIF1 (allograft inflammatory factor 1)
- BRK1 (BRICK1 subunit of SCAR/WAVE actin nucleating complex)
- CDH13 (cadherin 13)
- RAC1 (Rac family small GTPase 1)
- CYFIP1 (cytoplasmic FMR1 interacting protein 1)
